microRNA set: magnesium ion transport (GO:0015693)
Species: Rattus norvegicus
Database: miEAA, GO Annotations indirect mature

microRNAs (2):
rno-miR-1-3p rno-miR-16-5p
